Organism: Macaca mulatta
Source: Gene Ontology annotations
Aspect: biological process
Evidence codes: IBA biological aspect of ancestor; IEA electronic annotation

Genes annotated directly (3):
- CAMKK1 (calcium/calmodulin dependent protein kinase kinase 1): involved in, IBA
- CAMKK2 (calcium/calmodulin dependent protein kinase kinase 2): involved in, IEA
- PRKAA1 (protein kinase AMP-activated catalytic subunit alpha 1): involved in, IEA

GO term: CAMKK-AMPK signaling cascade
The series of molecular signals in which calmodulin-dependent protein kinase activity enabled by a CAMKK directly activates an AMPK. The cascade begins with calmodulin binding calcium which in turn binds CAMKK enabling its calmodulin-dependent protein kinase activity. The cascade ends with AMP-activated protein kinase activity.
Identifier: GO:0061762
Parent terms: is a calcium-mediated signaling
